JAZF1 (JAZF zinc finger 1)
Homo sapiens, ChEA3 tissue library, urinary

Content: genes co-expressed with the factor in samples of this tissue

Co-expressed genes (300):
CHSY3, RPL23AP1, BLID, MYOT, CCDC150P1, RSU1P3, PIK3R6, UBE2L2, RP11-55J15.2, ILK, GPR55, TRGV5, RRN3P2, CH17-13I23.3, ZNF267, UBE2Q2, PTCHD3P1, GOLGA8M, ABCB4, TSLP, FBXL22, RP11-632K20.2, ULK4P1, ULK4P2, IFITM4P,
CCDC192, RP11-231C14.6, TSTD3P, PFN1P6, IDS, TRGV4, KLRA1P, TRBV27, MICE, CTC-295J13.3, ZNF174, FAM90A1, BMS1P4, RP11-98L12.2, RP3-370M22.8, AC131097.4, PRPF18, CCL27, RPL23AP53, AL365273.1, RP11-404P21.9, RP13-33H18.1, DEFB109B, RPSAP41, TRGV2,
RP11-506K19.1, KLRC4-KLRK1, PHF24, DEFB109A, RP11-885B4.2, CSPG4P5, ADAM21, RP11-145E5.5, SSPN, VNN2, RP11-266K4.1, RP11-1221G12.2, ADAM20P1, RP11-403I13.4, TMED7-TICAM2, GPR79P, PARP4P3, RP11-295P9.13, AC005779.2, OR7E13P, RP11-382B18.5, SPTLC1P1, INHCAP, HCG27, SERTM2,
MRPS31P4, ZNF438, RP11-403P17.5, STAM, OR52H2P, FAM238A, RP11-903H12.5, ZNF512, AC027682.1, SLC30A5, OR2C3, ZFP90, SERGEF, RP11-89K11.1, RP11-763B22.3, RNASE4, KCNJ8, GBGT1, HCG22, RP11-303G3.6, ZCCHC18, RP4-777O23.3, RP11-15B24.3, RP11-113D6.10, OR8T1P,
MIPEPP3, CTD-2313N18.7, RP11-402G3.5, RP11-848G14.2, ANTXRLP1, RP11-342A23.1, RFPL1, RP11-402G3.3, PPP1R2P1, KRTAP5-2, CTD-2207L17.1, CSNK1G1, RP11-672F9.1, IDSP1, DEFB109D, RP1-37E16.12, NUP210P3, RP11-192N10.2, AC243587.1, HMGN2P5, GPR146, SVIL2P, RPL23AP64, IFNWP19, RP11-12A20.11,
AL135791.1, SNAPC5, PPP3CC, PFN1P4, ENPP7P1, RP11-274B21.13, HSFY2, TRGV1, SIGLEC22P, SEC22B, MT1A, MGAT2, TEX21P, RP11-472I20.5, LGALS9DP, RP11-529I21.2, FILIP1, SMURF2P1, AC023908.1, RP11-77K12.5, RP11-508N22.9, BMS1P7, MRPL35P3, H3P4, PFN1P3,
AP002884.2, OR7E12P, UBE2Q2P16, RP3-461F17.3, SHISA6, CTXN2, RP11-756A22.7, VXN, C3orf80, RP11-1223D19.2, PRICKLE2, WASHC2FP, RAB44, RP11-23J9.7, RPL23AP34, MRPL35P2, ZNF705A, FAM86FP, TEX12, TDH, RP11-505K9.4, PKD1L3, KIZ, FGF10, AC055876.1,
RP4-614O4.11, LA16C-306E5.2, FAM90A2P, SYNJ2BP-COX16, YTHDF3, RP11-369J21.13, ZNF23, OR5BK1P, TAS2R12P, ATE1OSP, CADM3, SUGT1P3, RP11-697N18.3, REP15, RP11-236F9.2, RP11-123K3.4, SNAP23, SRP54-AS1, TSSK1B, RP11-403F21.4, CC2D2B, GPN1, SPDYE18, PPP1R2, AC093724.2,
GLUD1P3, DUXAP8, GLUD1P2, ARSLP1, MOSMO, BMS1P21, XXBAC-BPG181B23.6, AC018804.6, MBL3P, FAM187B2P, MISFA, UBE2Q2P6, ST7, H1-12P, RP11-433C9.3, RP11-643G16.4, AC016582.2, RP11-454P7.3, RP11-474N8.9, RP11-741G21.1, ZNF705EP, RP11-81A22.5, STARD5, RP11-586K12.13, FAM86HP,
RP11-193F5.4, SIGLEC16, NTF3, RP5-937E21.8, AC130709.1, CTD-2285G11.1, RP11-340E6.1, RP11-96L14.7, CSAG2, RP11-727A23.8, HNRNPCP7, PGBD4P3, RP11-27I1.4, LINC00674, BTG1P1, FAM91A3P, RP11-403I13.9, CHMP4A, RP1-302G2.5, PTMAP4, AGAP10P, NBEAP3, CIBAR1, RP11-301M17.1, RP11-453E17.3,
TPTE2P3, SUGT1P1, RP11-244K5.6, KCNIP2, XX-FW81066F1.2, RP5-1173I20.1, ZBTB32, H3-7, RP11-343C2.9, AC090958.5, CSPG4, PARGP1, MBL1P, CEP164P1, HDX, RPS4XP16, AC092835.2, TRBV11-3, TRGV3, RP11-795F19.5, HMGN2P35, RP11-478C6.2, MS4A15, PFN1P8, RPS10P2,
ANOS2P, C3orf86P, NBPF5P, NKX6-2, SRD5A2, RP11-1277A3.2, RP11-407P15.1, HLA-J, RAB18, SPAAR, NKAPP1, UHRF2P1, NFATC3, TIRAP, LMAN1L, TRDC, SIGLEC14, NPIPB1P, ANG, RP11-108M9.5, NINJ2, ACSM4, RP11-464D20.2, CTD-2547E10.6, AC010547.9
